Organism: Drosophila melanogaster
Source: Gene Ontology annotations
Aspect: molecular function
Evidence codes: IBA biological aspect of ancestor

Genes annotated directly (1):
- FucT6 (alpha1,6-fucosyltransferase): enables, IBA

GO term: alpha-(1->6)-fucosyltransferase activity
Catalysis of the transfer of an L-fucosyl group from GDP-beta-L-fucose to an acceptor molecule to form an alpha-(1->6) linkage.
Identifier: GO:0046921
Synonyms: alpha(1,6)-fucosyltransferase activity; alpha-(1,6)-fucosyltransferase activity; alpha-1,6-fucosyltransferase activity
Parent terms: is a fucosyltransferase activity
Child terms with annotated genes: glycoprotein 6-alpha-L-fucosyltransferase activity (1)
